Gene list: LS513
Species: Homo sapiens
Database: Harmonizome dataset CCLE Cell Line Gene CNV Profiles
Description: disease: colorectal carcinoma (Cell Line Ontology, CLO_0007407)
Set type: cell line
Association: gene-cell line associations by copy number variation of gene across cell lines
Measurement: copy number variation by microarray

High copy number (324):
ABL2, LINC01060, ACAD10, ETS1, RBFOX1, RBM34, SNORA14B, TOMM20, LOC100129345, POLR3E, OR4F13P, GNAZ, RSPH14, CHCHD3, PIBF1, PHKB, STK10, PDE4D, EEF1DP3, LINGO2, KLF5, FAM74A1, TMEM236, SPATA31A1, LOC100130964,
ZDHHC20, MICU2, SKA3, SAP18, MRPL57, MIPEPP3, LINC00424, RNU6-67P, FGF9, SGCG, SACS, BASP1P1, C1QTNF9, LINC00327, LATS2, XPO4, SPATA13-AS1, MIR2276, SPATA13, AMER2, PTCH1, TPTE2P1, PABPC3, SUGT1P3, WBP4,
MIR4499, EEF1AKMT1, TNFRSF19, SHISA2, RNF6, CDK8, PCOTH, C1QTNF9B, MIPEP, NUDT15, SUCLA2, ITM2B, RB1-DT, ATP12A, SIAH3, ERICH6B, CBY2, MTRF1, MIR5006, LINC00563, OR7E37P, NAA16, RGCC, VWA8-AS1, KBTBD7,
VWA8, LCP1, RUBCNL, RNU6-66P, AKAP11, TNFSF11, CPB2-AS1, CPB2, KBTBD6, CPAP, TPT1, SNORA31, KCTD4, SLC25A30, LINC00330, TPT1-AS1, COG3, SLC46A3, PARP4, ELF1, IL17D, IFT88, ZC3H13, GPR12, MIR320D1,
WASF3, HTR2A, LINC00366, GJB6, MIR621, SLC25A15, MRPS31, FAM216B, GTF2F2, LACC1, CCDC122, MED4, MED4-AS1, MTMR6, CRYL1, GTF3A, MTIF3, ESD, POSTN, TRPC4, CCDC70, MIR4703, TMEM272, DHRS12, WDFY2,
RNF17, EXOSC8, ALG5, NHLRC3, NRAD1, SMIM2-IT1, GPALPP1, NUFIP1, GSX1, POLR1D, TSC22D1-AS1, LNX2, CSNK1A1L, LINC00547, SUPT20H, LINC00462, RCBTB2, DGKH, POMP, LHFPL6, LINC00571, UFM1, SLC7A1, NUP58, RASL11A,
RPL21, SNORA27, SNORD102, MTUS2-AS1, TPTE2P6, GJA3, MIR4305, GJB2, COG6, TPTE2P5, ENOX1, CYSLTR2, SERP2, MEDAG, RFXAP, TSC22D1, TEX26-AS1, LINC00398, PROSER1, STOML3, LINC00548, LINC00332, UBL3, RNU6-64P, FREM2,
LPAR6, PAN3-AS1, PAN3, URAD, FLT1, USP12, VPS36, CDX2, CKAP2, THSD1, CAB39L, SETDB2, MLNR, CDADC1, FOXO1, PDX1, CCNA1, SERTM1, EBPL, LINC00558, KPNA3, MIR1297, CNMD, SUGT1, OLFM4,
HSPH1, RCBTB1, MAB21L1, FAM124A, PSPC1, USP25, MIR5007, SMAD9, FNDC3A, PHF11, ARL11, ST13P4, LINC00598, SERPINE3, MIR5693, LINC00544, LINC00297, DLEU7, DLEU7-AS1, RNASEH2B-AS1, KATNAL1, LINC00426, UTP14C, ALG11, LINC00457,
SPRYD7, MPHOSPH8, CTAGE10P, MIR759, PCDH8, SOHLH2, SPART-AS1, SNORD73A, SH3D19, SPART, DCLK1, RNU6-78P, ATP5F1EP2, RXFP2, NBEA, HMGB1, USPL1, HNRNPA1L2, ZAR1L, EPSTI1, N4BP2L1, N4BP2L2-IT2, MICOS10P1, N4BP2L2, MTUS2,
ZMYM2, MIR3613, DLEU1, KCNRG, TRIM13, ATP7B, INTS6, RFC3, MIR16-1, MIR15A, MRPS31P5, GUCY1B2, RPS3A, FLT3, ALOX5AP, BRCA2, PDS5B, ATP8A2, RNASEH2B, NEK3, NEK5, KL, RNU6-76P, STARD13-AS, LINC00423,
RNU6-71P, LMTK1, TEX26, DLEU2, RB1, CCDC169-SOHLH2, CCDC169, LINC00348, MRGPRX1, ZMYM5, RNU6-52P, TUBA3C, PRR20C, PRR20B, PRR20D, PRR20E, PRR20A, LINC00442, LINC00421, ANKRD26P3, B3GLCT, STARD13, ANKRD20A9P, PCDH17, LINC00550,
ATXN8OS, PCDH9-AS2, PCDH20, MZT1, PCDH9-AS3, DIAPH3-AS1, DIAPH3-AS2, DIAPH3, SLIT3, BORA, DIS3, TPTE2, TTTY22, DACH1, TDRD3, MIR3169, UCHL3, LRCH1, USP20, KLHL1, FRY, LINC00347, LINC00381, CTAGE11P

Low copy number (119):
SAGE1 VTRNA1-2 DNAJC27-AS1 ATP8B4 NBEAL1 PRKG2 SNORD70 SNORD11 SNORD11B NOP58 CFLAR-AS1 AOX1 KCTD18 LOC100507140 MAIP1 BZW1 TYW5 CFLAR HYCC2 CASP8 TRAK2 TMEM237 FZD7 CDK15 STRADB
SUMO1 AGBL4 TNRC6B LINC00636 LINC00635 BBX CCDC54 HHLA2 CIP2A DZIP3 IFT57 SGO2 ORC2 CASP10 CLK1 PPIL3 NIF3L1 NDUFB3 AOX2P SPATS2L MPP4 CATSPERT CD47 LINC00882 C2orf69
FLACC1 ALS2 ACOT2 MYH15 SYT2 BEND5 WNK1 BMPR2 CBFA2T3 FTCDNL1 LOC727924 FAM43B PLA2G2D MUL1 CAMK2N1 RNF186 LINC01141 OTUD3 PLA2G2E VWA5B1 UBXN10 PLA2G2C PLA2G2F ERBB4 PLA2G2A
HP1BP3 CDA SH2D5 KIF17 PINK1 TEX46 LDLRAD2 C1QA MIR4684 EPHA8 ZBTB40 WNT4 DDOST LINC00339 CDC42 C1QC MIR4253 LOC100506801 PLA2G5 EIF4G3 MIR3115 KDM1A RAP1GAP ALPL CELA3B
TMCO4 DISP1 OTOAP1 USP48 NBPF3 ADCY8 C1QB EPHB2 FEM1A RRP7BP LUZP1 MIR548AC SERHL2 PALM2AKAP2 HSPG2 GMDS-DT NRXN3 ADRA1A ECE1
